Organism: Candida dubliniensis CD36
Source: Gene Ontology annotations
Aspect: molecular function
Evidence codes: IEA electronic annotation

Genes annotated directly (3):
- MOB1 (Mob1p): enables, IEA
- DBF4: enables, IEA
- GCN1 (Gcn1p): enables, IEA

Further genes annotated to more specific terms (9):
- CLB4 (B-type cyclin)
- CLB2 (B-type cyclin)
- CKB2
- RHB1 (putative GTPase)
- CD36_03850 (uncharacterized protein)
- TFB3 (TFIIH/NER complex subunit)
- CKS1
- CD36_01660
- CDC42 (Rho family GTPase)

GO term: protein kinase activator activity
Binds to and increases the activity of a protein kinase, an enzyme which phosphorylates a protein.
Identifier: GO:0030295
Parent terms: is a kinase activator activity; is a protein kinase regulator activity
Child terms with annotated genes: protein serine/threonine kinase activator activity (9)
